# xylosyl alpha-1,3-xylosyltransferase activity

Organism: Homo sapiens
Source: Gene Ontology annotations
Aspect: molecular function
Evidence codes: EXP inferred from experiment; IBA biological aspect of ancestor; IDA direct assay; IEA electronic annotation

Catalyzes the reaction: UDP-alpha-D-xylose + [protein with EGF-like domain]-3-O-(alpha-D-xylosyl-(1->3)-beta-D-glucosyl)-L-serine = UDP + [protein with EGF-like domain]-3-O-(alpha-D-xylosyl-(1->3)-alpha-D-xylosyl-(1->3)-beta-D-glucosyl)-L-serine. The enzyme, found in animals and insects, is involved in the biosynthesis of the alpha-D-xylosyl-(1->3)-alpha-D-xylosyl-(1->3)- beta-D-glucosyl trisaccharide on epidermal growth factor-like (EGF- like) domains.

Genes annotated directly (1):
- XXYLT1 (xyloside xylosyltransferase 1): enables, IDA PMID:22117070; IDA PMID:30169771; EXP PMID:8982869; IEA; 1 more

Identifier: GO:0140560
Parent terms: is a UDP-xylosyltransferase activity
